Transcription factor: TFCP2 (transcription factor CP2)
Species: Homo sapiens
Database: ChEA3 tissue library, upper GI
Content: genes co-expressed with the factor in samples of this tissue

Co-expressed genes (300):
HMGB1P37, SOCS5P2, OR1N2, RP11-158I3.1, C16orf78, RP11-864G5.1, RP4-535B20.2, GDPD4, LRRC72, RP11-299H22.3, GRIK4, RPL21P71, RPL7P24, MROH9, HLA-DOA, RPL23AP49, SPTSSB, SLC12A3, STAP1, LHFPL3, RTL8B, AC092155.1, TNRC18P2, CHAMP1, APOBEC4,
DPPA2, ZNF18, RP11-432B6.3, TSLIG3B, SYNPR, ZNF28, CPVL, DET1, SLC13A1, TRIM36, ADNP2, RPL7P6, CDK5RAP1, RP11-717K11.2, RP11-745O10.4, ZNF728, KB-67B5.12, OR7A5, LRRC55, CCDC141, COL20A1, NDUFB5P1, EVA1A, CCDC137, AC010468.1,
PTPRVP, RPUSD4, OTUB2, R3HDM2P2, RPL7P23, HSP90AA2P, KRT42P, TOMM20L, LHX9, WNT9A, PUS7, GPN2, FAH, GTF2A2, DDX50, MFSD11, FPGT, RGS17, LRRC3B, CCDC40, MRRF, DYDC2, GREB1, TMC8, HNRNPA1P55,
NFAM1, CBL, FHL3, RP11-12M9.4, DDX54, MAPK8IP2, MB21D2, DMRTC1, ZNF317, AC005480.1, AP3M1, RP1-99E18.2, AC006445.6, RP11-70F11.2, SKP2, TAS2R10, SEC11A, RP11-47F1.1, PCDHAC1, RP11-50D9.1, NKAPL, BMP8B, BEND4, LMO2, RP11-6C10.1,
C11orf97, CRIPTO, TBCAP2, RP4-640E24.1, AKAP14, HRG, UBXN11, KCNQ2, NIPSNAP2, HNRNPA1, CACNG2, AXDND1, RP11-220I1.4, GRPEL1, GEMIN6, SLC52A3, CFAP77, POLR3C, BMPER, RP11-583F2.1, MEMO1, CTB-134H23.3, RPS3AP25, BEST3, VPS26B,
G2E3, RP3-393P12.1, NSMCE1, CTD-2158P22.4, STAG3L4, IFNW1, NAP1L4P3, SUMO3, CTXND1, CA6, ELOBP1, RP11-501C14.9, GPR137B, C3orf62, PCDHGA9, WNT2, HELQ, SOX6, IQCC, GPATCH11, GALK1, ZBTB26, ZNF385A, LIN37, PLCB4,
ANKRD12, EEF1AKMT1, SMCO3, KLHDC9, THAP6, ZNF543, RAB39A, THRB, HSPB2-C11orf52, PHF10, PPIL4, EFHB, TPT1, NKX2-1, RASA4B, EIF3E, OPRK1, RNF126, KIAA0319, PRSS53, PDE9A, HSPD1P10, CLEC10A, KCNMB3, FOXP3,
SERPINB8, TRH, CYP7A1, HYI, RP11-119H12.1, CNBP, KCTD2, EIPR1, TEX26, RP11-260N14.1, SLCO1C1, MOB4, HLA-DMA, SUB1P1, NPM1P51, RP11-129H15.4, RYK, SMAP2, RANGRF, SOX10, DDX56, RP5-836E8.1, AC073610.5, LY86, RAB40C,
POMZP3, DSN1, PCYOX1L, SLC8A3, BTF3, OR7E106P, SNRNP40, RAE1, RP11-122G18.9, CDK16, ITGB1BP2, FUOM, SETP11, DUSP19, APOC4-APOC2, PLSCR1, M6PR, ELOA3BP, GPATCH4, TIGD5, ZNF169, KCNA1, LILRB3, MYPN, RP11-2G17.1,
MTND5P29, CBLL1, FAM241B, SMIM20, TP53BP2, SSU72, FAIM, PTGR2, FNBP1P1, MTCYBP19, MSL1, METTL27, DCAF7, GABRA4, MTCL2, SNX20, XAB2, ZNF358, AC002398.9, RPS18P1, NLRC4, TMEM203, GCA, PRDM14, POP5,
MCMDC2, PRODH, SGCA, RPSAP46, BEND3P1, AC013439.4, TAF15, TIMM22, CTD-2224J9.4, SF3A1, RNF7, CHRNB1, MFF, SIX4, RP11-395C3.1, MRPL14, DTX2, TGFBI, CYTIP, ZNF578, NIPAL2, SRP54-AS1, TNPO3, NEK11, NCF1C,
PIGT, CEACAM4, MOV10L1, CTC-512J12.7, CCDC60, NSD2, RP11-461G12.2, DUSP11, AC098614.2, SIRPA, NSRP1P1, STOML2, HSP90AB7P, TATDN1, SGF29, SPA17, NUP62, B3GAT3, MTND5P10, KLHL27, CTD-2207O23.10, UBBP5, SDR16C5, DMRT1, RP11-473O4.1
